Organism: Mus musculus
Source: Alliance of Genome Resources disease annotations
Evidence codes: IEA electronic annotation; TAS traceable author statement

Associated genes (1):
- Scn3b (sodium channel, voltage-gated, type III, beta): implicated, TAS (Scn3b<tm1Clhh>) PMID:19351516 | implicated via orthology, IEA based on SCN3B (Hsa)

Disease: Brugada syndrome 7
A Brugada syndrome that has material basis in heterozygous mutation in the SCN3B gene on chromosome 11q24.
Identifier: DOID:0110224
Synonyms: BRGDA7; SCN3B-RELATED CONDITION
Parent terms: is a Brugada syndrome; is a familial atrial fibrillation; is a autosomal dominant disease
